microRNA set: UCCACUU
Species: Homo sapiens
Database: miEAA, miRBase Seed family mature

microRNAs (1):
- hsa-miR-4436b-5p
